# PMC3287565-1752-0509-5-S3-S10-S1.pdf-2-AXL AXL

Organism: Homo sapiens
Source: Enrichr library Rummagene kinases
Set type: gene sets mined from supplementary tables of open-access papers
Resource: https://rummagene.com/

Genes (41):
- BUB1 (BUB1 mitotic checkpoint serine/threonine kinase)
- BCAP31 (B cell receptor associated protein 31)
- BAG1 (BAG cochaperone 1)
- BCL11A (BCL11 transcription factor A)
- BBC3 (BCL2 binding component 3)
- BLM (BLM RecQ like helicase)
- BAG6 (BAG cochaperone 6)
- BSG (basigin (Ok blood group))
- BAX (BCL2 associated X, apoptosis regulator)
- BCKDK (branched chain keto acid dehydrogenase kinase)
- BMI1 (BMI1 proto-oncogene, polycomb ring finger)
- BRAP (BRCA1 associated protein)
- B2M (beta-2-microglobulin)
- BCL3 (BCL3 transcription coactivator)
- BGN (biglycan)
- BRF2 (BRF2 general transcription factor IIIB subunit)
- AZIN1 (antizyme inhibitor 1)
- BCAM (basal cell adhesion molecule (Lutheran blood group))
- BCAS1 (brain enriched myelin associated protein 1)
- BICD2 (BICD cargo adaptor 2)
- BCL2L11 (BCL2 like 11)
- BRCA1 (BRCA1 DNA repair associated)
- BNIP3L (BCL2 interacting protein 3 like)
- BMP1 (bone morphogenetic protein 1)
- BARD1 (BRCA1 associated RING domain 1)
- BECN1 (beclin 1)
- BEX2 (brain expressed X-linked 2)
- BCL2 (BCL2 apoptosis regulator)
- BTF3 (basic transcription factor 3)
- BCL2A1 (BCL2 related protein A1)
- BHLHE40 (basic helix-loop-helix family member e40)
- BIRC3 (baculoviral IAP repeat containing 3)
- BAG4 (BAG cochaperone 4)
- BEX1 (brain expressed X-linked 1)
- BCL10 (BCL10 immune signaling adaptor)
- BTG2 (BTG anti-proliferation factor 2)
- BIRC5 (baculoviral IAP repeat containing 5)
- BIN1 (bridging integrator 1)
- AZI2 (5-azacytidine induced 2)
- COMMD3-BMI1 (COMMD3-BMI1 readthrough)
- BTG3 (BTG anti-proliferation factor 3)

Study: PMC3287565
